Organism: Rattus norvegicus
Source: Rat Genome Database, Mammalian Phenotype annotations

Genes whose perturbation gives this phenotype (3):
- Bdnf (brain-derived neurotrophic factor): PMID:23583595
- Chrna5 (cholinergic receptor nicotinic alpha 5 subunit): PMID:31288250
- Grm2 (glutamate metabotropic receptor 2): PMID:30283001

Phenotype: high preference for an addictive substance
enhanced behavioral response induced by a foreign compound, such as high consumption preference, high induced hyperactivity or stereotypic behavior
Identifier: MP:0012342
Parent terms: is a preference for addictive substance
